Organism: Danio rerio
Source: Gene Ontology annotations
Aspect: biological process
Evidence codes: IBA biological aspect of ancestor; IEA electronic annotation; IMP mutant phenotype; ISS sequence or structural similarity

Genes annotated directly (3):
- rpa1: involved in, IEA; ISS; IBA
- tatdn1 (TatD DNase domain containing 1): acts upstream of or within, IMP PMID:23187801
- ticrr: involved in, IMP PMID:20080954; IEA; IBA

Genes annotated directly: involved in, IEA (25):
pold4, nfixa, mcm2, nfixb, nfia, pole, pola1, orc3, pold3, mcm8, slx4, nfic, rtel1, pola2, polq, rfc1, twnk, pole2, kin, polg, mcm3, wrn, orc5, rfc2, pold2

Genes annotated directly: involved in, IBA (4):
- fen1 (flap structure-specific endonuclease 1)
- top1b (DNA topoisomerase Ib)
- zgc:110269 (zgc:110269)
- zgc:173742 (zgc:173742)

Genes annotated directly: involved in, IEA; IBA (4):
- blm (BLM RecQ like helicase)
- recql (RecQ helicase-like)
- recql4 (RecQ helicase-like 4)
- ssbp1 (single-stranded DNA binding protein 1)

Further genes annotated to more specific terms (42):
- aktip (akt interacting protein)
- atrx (ATRX chromatin remodeler)
- bod1l1 (biorientation of chromosomes in cell division 1 like 1)
- carm1 (coactivator associated arginine methyltransferase 1)
- cdc45 (CDC45 cell division cycle 45 homolog (S. cerevisiae))
- cdt1
- cenpx (centromere protein X)
- dna2
- dtl (denticleless E3 ubiquitin protein ligase adapter)
- etaa1b (ETAA1 activator of ATR kinase b)
- fam111a.1 (FAM111 trypsin like peptidase A, tandem duplicate 1)
- fbh1 (F-box DNA helicase 1)
- gins4 (GINS complex subunit 4 (Sld5 homolog))
- helb (DNA helicase B)
- lig1 (DNA ligase 1)
- lig3 (DNA ligase 3)
- mcmbp (minichromosome maintenance complex binding protein)
- mms22l (MMS22-like, DNA repair protein)
- mus81 (MUS81 structure-specific endonuclease subunit)
- noc3l
- orc1 (origin recognition complex, subunit 1)
- parp1 (poly (ADP-ribose) polymerase 1)
- pcna (proliferating cell nuclear antigen)
- pole4 (polymerase (DNA-directed), epsilon 4, accessory subunit)
- polh (polymerase (DNA directed), eta)
- primpol (primase and polymerase (DNA-directed))
- rad51 (RAD51 recombinase)
- rev1 (REV1 DNA directed polymerase)
- rev3l (REV3 like, DNA directed polymerase zeta catalytic subunit)
- rnaseh1 (ribonuclease H1)
- rrm1 (ribonucleotide reductase M1 polypeptide)
- samhd1a (SAM domain and HD domain 1a)
- smarcal1 (SWI/SNF related, matrix associated, actin dependent regulator of chromatin, subfamily a-like 1)
- sprtn (SprT-like N-terminal domain)
- timeless (timeless circadian clock)
- tipin (timeless interacting protein)
- tonsl (tonsoku-like, DNA repair protein)
- topbp1 (DNA topoisomerase II binding protein 1)
- ube2v2 (ubiquitin-conjugating enzyme E2 variant 2)
- vcp (valosin containing protein)
- wdhd1 (WD repeat and HMG-box DNA binding protein 1)
- wdr18 (WD repeat domain 18)

GO term: DNA replication
The cellular metabolic process in which a cell duplicates one or more molecules of DNA. DNA replication begins when specific sequences, known as origins of replication, are recognized and bound by the origin recognition complex, and ends when the original DNA molecule has been completely duplicated and the copies topologically separated. The unit of replication usually corresponds to the genome of the cell, an organelle, or a virus. The template for replication can either be an existing DNA molecule or RNA.
Identifier: GO:0006260
Parent terms: is a DNA metabolic process
Child terms with annotated genes: DNA-templated DNA replication (48); DNA damage tolerance (10); DNA replication, removal of RNA primer (2); DNA synthesis involved in DNA replication (8)
